Organism: Homo sapiens
Source: Rat Genome Database disease ontology annotations
Evidence codes: IAGP association of genotype and phenotype

Genes annotated directly (4):
- CREBBP (CREB binding lysine acetyltransferase): IAGP from ClinVar PMID:25741868
- HNRNPK (heterogeneous nuclear ribonucleoprotein K): IAGP from ClinVar; IAGP from OMIM; IAGP from ClinVar PMID:18414213; 2 more
- SETD5 (SET domain containing 5): IAGP from ClinVar PMID:25741868
- VHL (von Hippel-Lindau tumor suppressor): IAGP from ClinVar PMID:10878807

Disease: Au-Kline Syndrome
AUKS is caused by heterozygous mutation in the HNRNPK gene on chromosome 9q21. (OMIM)
Identifier: DOID:9003837
Synonyms: Au-Kline-Okamoto syndrome; AUKS; Congenital Hydronephrosis, with Cleft Palate, Characteristic Facies, Hypotonia, and Mental Retardation; HNRNPK-RELATED CONDITION; KABUKI-LIKE SYNDROME; Okamoto Syndrome
Parent terms: is a intellectual disability; is a hydronephrosis; is a cleft palate; is a Facies; is a Muscle Hypotonia
